# neurodegeneration with brain iron accumulation 6

Organism: Xenopus laevis
Source: Alliance of Genome Resources disease annotations
Evidence codes: IEA electronic annotation

A neurodegeneration with brain iron accumulation that has material basis in autosomal recessive inheritance of mutation in the COASY gene on chromosome 17q21.2.

Associated genes (1):
- coasy.L (Coenzyme A synthase L homeolog): implicated via orthology, IEA based on COASY (Hsa)

Identifier: DOID:0110740
Synonyms: COASY protein-associated neurodegeneration; CoPAN; NBIA6; Neurodegeneration with brain iron accumulation due to COASY mutation
Parent terms: is a autosomal recessive disease; is a neurodegeneration with brain iron accumulation
